Organism: Homo sapiens
Source: Enrichr library DSigDB
Set type: genes related to a drug: targets, kinase assay hits, perturbation signatures and literature links
Resource: http://tanlab.ucdenver.edu/DSigDB/DSigDBv1.0/

Genes (15):
KDM4E, GSTO1, GFER, PPP1CA, ALPG, PSIP1, POLH, POLK, KDM4A, CYP3A4, ALOX15, CYP1B1, ALPI, POLI, ALPL

Set: ERIODICTYOL TTD 00007879
